Organism: Rattus norvegicus
Source: miEAA, miRWalk Pathways mature

microRNAs (1):
rno-miR-338-3p

microRNA set: rno00592 alpha Linolenic acid metabolism
